Organism: Homo sapiens
Source: Enrichr library Rare Diseases AutoRIF Gene Lists
Set type: genes associated with a disease
Resource: https://amp.pharm.mssm.edu/geneshot/

Genes (137):
- ABO (ABO, alpha 1-3-N-acetylgalactosaminyltransferase and alpha 1-3-galactosyltransferase)
- ABR (ABR activator of RhoGEF and GTPase)
- ACTA2 (actin alpha 2, smooth muscle)
- ADA (adenosine deaminase)
- ADM (adrenomedullin)
- ADO (2-aminoethanethiol dioxygenase)
- AFP (alpha fetoprotein)
- AGA (aspartylglucosaminidase)
- ANG (angiogenin)
- APP (amyloid beta precursor protein)
- ARC (activity regulated cytoskeleton associated protein)
- ASL (argininosuccinate lyase)
- BAD (BCL2 associated agonist of cell death)
- BAX (BCL2 associated X, apoptosis regulator)
- BCR (BCR activator of RhoGEF and GTPase)
- BLM (BLM RecQ like helicase)
- BOK (BCL2 family apoptosis regulator BOK)
- BRAF (B-Raf proto-oncogene, serine/threonine kinase)
- C1S (complement C1s)
- C2 (complement C2)
- C6 (complement C6)
- C7 (complement C7)
- CAD (carbamoyl-phosphate synthetase 2, aspartate transcarbamylase, and dihydroorotase)
- CAST (calpastatin)
- CBLIF (cobalamin binding intrinsic factor)
- CD34 (CD34 molecule)
- CD68 (CD68 molecule)
- CD9 (CD9 molecule)
- CDA (cytidine deaminase)
- CEACAM5 (CEA cell adhesion molecule 5)
- CHAD (chondroadherin)
- CHAT (choline O-acetyltransferase)
- CHIA (chitinase acidic)
- CHRNA1 (cholinergic receptor nicotinic alpha 1 subunit)
- CHRNB1 (cholinergic receptor nicotinic beta 1 subunit)
- CHRND (cholinergic receptor nicotinic delta subunit)
- CHRNG (cholinergic receptor nicotinic gamma subunit)
- CLC (Charcot-Leyden crystal galectin)
- CNTN1 (contactin 1)
- COIL (coilin)
- COL2A1 (collagen type II alpha 1 chain)
- CPM (carboxypeptidase M)
- CRP (C-reactive protein)
- DBP (D-box binding PAR bZIP transcription factor)
- DMD (dystrophin)
- DOK7 (docking protein 7)
- DSCAM (DS cell adhesion molecule)
- ECD (ecdysoneless cell cycle regulator)
- F2 (coagulation factor II, thrombin)
- FAU (FAU ubiquitin like and ribosomal protein S30 fusion)
- FES (FES proto-oncogene, tyrosine kinase)
- FH (fumarate hydratase)
- FLT4 (fms related receptor tyrosine kinase 4)
- FOXC2 (forkhead box C2)
- FOXF1 (forkhead box F1)
- FOXN1 (forkhead box N1)
- GAL (galanin and GMAP prepropeptide)
- GAN (gigaxonin)
- GK (glycerol kinase)
- HP (haptoglobin)
- HRAS (HRas proto-oncogene, GTPase)
- IGF1 (insulin like growth factor 1)
- INHA (inhibin subunit alpha)
- INS (insulin)
- ITCH (itchy E3 ubiquitin protein ligase)
- ITGA5 (integrin subunit alpha 5)
- KDR (kinase insert domain receptor)
- KIT (KIT proto-oncogene, receptor tyrosine kinase)
- KRAS (KRas proto-oncogene, GTPase)
- KRT5 (keratin 5)
- LAT (linker for activation of T cells)
- LYVE1 (lymphatic vessel endothelial hyaluronan receptor 1)
- MAK (male germ cell associated kinase)
- MAL (mal, T cell differentiation protein (MAL blood group))
- MAP2K1 (mitogen-activated protein kinase kinase 1)
- MAP2K2 (mitogen-activated protein kinase kinase 2)
- MARCO (macrophage receptor with collagenous structure)
- MARS1 (methionyl-tRNA synthetase 1)
- MBP (myelin basic protein)
- MCC (MCC regulator of Wnt signaling pathway)
- MKI67 (marker of proliferation Ki-67)
- MOK (MOK protein kinase)
- MOS (MOS proto-oncogene, serine/threonine kinase)
- MSC (musculin)
- MSN (moesin)
- MTOR (mechanistic target of rapamycin kinase)
- MUSK (muscle associated receptor tyrosine kinase)
- MVD (mevalonate diphosphate decarboxylase)
- MYC (MYC proto-oncogene, bHLH transcription factor)
- NIPBL (NIPBL cohesin loading factor)
- NMS (neuromedin S)
- NODAL (nodal growth differentiation factor)
- NPC2 (NPC intracellular cholesterol transporter 2)
- OSCAR (osteoclast associated Ig-like receptor)
- PDGFRB (platelet derived growth factor receptor beta)
- PDPN (podoplanin)
- PIK3CA (phosphatidylinositol-4,5-bisphosphate 3-kinase catalytic subunit alpha)
- PIP (prolactin induced protein)
- PKD2 (polycystin 2, transient receptor potential cation channel)
- PKHD1 (PKHD1 ciliary IPT domain containing fibrocystin/polyductin)
- POLE (DNA polymerase epsilon, catalytic subunit)
- POR (cytochrome p450 oxidoreductase)
- PROX1 (prospero homeobox 1)
- PTER (phosphotriesterase related)
- PTN (pleiotrophin)
- PTPN11 (protein tyrosine phosphatase non-receptor type 11)
- RAB23 (RAB23, member RAS oncogene family)
- RAF1 (Raf-1 proto-oncogene, serine/threonine kinase)
- RAN (RAN, member RAS oncogene family)
- RAPSN (receptor associated protein of the synapse)
- RB1 (RB transcriptional corepressor 1)
- REN (renin)
- RHO (rhodopsin)
- RIOX2 (ribosomal oxygenase 2)
- RYR1 (ryanodine receptor 1)
- RYR2 (ryanodine receptor 2)
- RYR3 (ryanodine receptor 3)
- SACS (sacsin molecular chaperone)
- SCT (secretin)
- SERPING1 (serpin family G member 1)
- SHOC2 (SHOC2 leucine rich repeat scaffold protein)
- SMS (spermine synthase)
- SOS1 (SOS Ras/Rac guanine nucleotide exchange factor 1)
- SRI (sorcin)
- SRY (sex determining region Y)
- STAT1 (signal transducer and activator of transcription 1)
- STS (steroid sulfatase)
- SYK (spleen associated tyrosine kinase)
- SYNE1 (spectrin repeat containing nuclear envelope protein 1)
- TAB1 (TGF-beta activated kinase 1 (MAP3K7) binding protein 1)
- TGFB1 (transforming growth factor beta 1)
- THBS1 (thrombospondin 1)
- TNF (tumor necrosis factor)
- TNN (tenascin N)
- TSC1 (TSC complex subunit 1)
- VEGFC (vascular endothelial growth factor C)
- VEZF1 (vascular endothelial zinc finger 1)

Gene list: Cystic hygroma
